Relations of Homo sapiens VCPKMT in curated interaction databases, through Pathway Commons

VCPKMT interacts with ALDOA (BioGRID) [PMID 23349634]; ASPSCR1 (BioGRID) [PMID 23349634]; CARD9 (IntAct/BioGRID) [PMID 32296183]; GGPS1 (BioGRID) [PMID 35831314]; HEXB (BioGRID) [PMID 23349634]; HSPA9 (BioGRID) [PMID 23349634]; LAGE3 (BioGRID) [PMID 23349634]; MAT2A (BioGRID) [PMID 23349634]; METTL21A (BioGRID) [PMID 23349634]; METTL23 (BioGRID) [PMID 23349634]; TPTE (BioGRID) [PMID 27432908]; TUBB2A (BioGRID) [PMID 23349634]; TUBB3 (BioGRID) [PMID 23349634]; UBB (BioGRID) [PMID 23349634]; UBC (BioGRID) [PMID 23349634]; UBXN6 (IntAct/BioGRID) [PMID 23349634, 26186194, 28514442, 33961781]; VCP (IntAct/BioGRID) [PMID 23349634, 28514442, 29599191, 33961781].